Organism: Homo sapiens
Source: Harmonizome dataset NURSA Protein-Protein Interactions
Set type: interacting protein
Association: protein-protein associations by co-occurrence of proteins in complexes recovered using IP-MS
Measurement: protein complex by immuno-precipitation followed by mass spectrometry

Genes (9):
- CLINT1 (clathrin interactor 1)
- ACLY (ATP citrate lyase)
- CUL5 (cullin 5)
- TRA2A (transformer 2 alpha homolog)
- HIRA (histone cell cycle regulator)
- DOCK5 (dedicator of cytokinesis 5)
- OGDHL (oxoglutarate dehydrogenase L)
- AFG3L2 (AFG3 like matrix AAA peptidase subunit 2)
- LARS1 (leucyl-tRNA synthetase 1)

Gene list: QARS
glutaminyl-tRNA synthetase. Aminoacyl-tRNA synthetases catalyze the aminoacylation of tRNA by their cognate amino acid. Because of their central role in linking amino acids with nucleotide triplets contained in tRNAs, aminoacyl-tRNA synthetases are thought to be among the first proteins that appeared in evolution. In metazoans, 9 aminoacyl-tRNA synthetases specific for glutamine (gln), glutamic acid (glu), and 7 other amino acids are associated within a multienzyme complex. Although present in eukaryotes, glutaminyl-tRNA synthetase (QARS) is absent from many prokaryotes, mitochondria, and chloroplasts, in which Gln-tRNA(Gln) is formed by transamidation of the misacylated Glu-tRNA(Gln). Glutaminyl-tRNA synthetase belongs to the class-I aminoacyl-tRNA synthetase family. Alternative splicing results in multiple transcript variants. [provided by RefSeq, Jan 2013] (NCBI Entrez Gene Database, 5859)
Link: http://www.ncbi.nlm.nih.gov/gene/5859
